Organism: Mus musculus
Source: DoRothEA, low-confidence levels D and E
Confidence scale: A (highest, curated) to E (lowest, predicted from motifs or co-expression)

Confidence E, positive mode of regulation (380):
Zkscan1, Zfp78, Tfcp2, 4930503L19Rik, Slc35d1, Nsun3, Slc10a7, Anapc4, Tasor, Mettl25, Zfp605, Tsc1, Atf7ip, Gcfc2, Ercc5, Cep192, Mbtd1, Mga, Hltf, Ttc13, Eri2, Far1, Mipol1, Pkn2, Tas2r116,
Ptcd3, Krit1, Prmt9, Spdye4a, Bivm, Epg5, Tamm41, Ttc17, Nrde2, Zfp334, Xpo1, Kif3a, Tas2r120, Ccdc180, Vps8, Arhgap12, Tmem168, Cpap, Slx4ip, Fbxo22, Kntc1, Brca1, Zfp457, Lrig2, Zbtb37,
Ttc14, Chkb, Zmym6, Etfbkmt, Ift56, Ccnt2, U2surp, Setd4, Metap1d, Prmt7, Zfp667, Fmo4, Herc4, Uba6, Abhd18, Fancl, Zfp248, Dnmt3b, Mtf2, Ppwd1, Trmt10b, Tas2r129, Vps36, Atpsckmt, Cep164,
Tbc1d32, Msantd2, Fam47e, Cfap44, Zfp512, Ganc, Angel2, Zfp738, Anapc5, Tas2r117, Mtmr4, Edrf1, Smarcad1, Sanbr, Ccdc14, Cep135, Rad23a, Strada, Tbc1d8b, Dzank1, D3Ertd751e, Atm, Pcbd2, Srd5a1, Srsf6,
Skp2, Ddx55, Slc38a6, Rabl2, Ino80d, Tefm, Pcnx4, Tmem260, Trmt13, Swt1, Rufy3, Nktr, Tmem218, Zfy1, Atxn7l1, Dmtf1l, Relch, Dnmt3c, Pjvk, Zfp59, Zfp420, Birc2, Itfg2, Ubn2, Zfp974,
Tyw5, Zfp182, Nhlrc2, Samd9l, Ccdc30, Tbck, Osgepl1, Pcyox1l, Zdhhc21, Zdhhc6, Cep43, Zfp850, Bclaf1, Supt20, Zranb3, Oga, Clhc1, Spata7, Cep44, Gabpb2, Pstk, Zfp607b, Zfp326, Zfp607a, Sgk3,
Ttc5, Apbb3, Sec22a, Suco, Spef2, Zmym1, Cep152, Ints3, Abcc5, Zfy2, Alg6, Dmtf1, Daam1, N4bp2l2, Rad54b, Zkscan7, Cmtr2, Zfp953, Wdr11, Mettl15, Zdhhc17, Cdrt4, Pms1, Glmn, Zfp638,
Mks1, Cntrl, Gdap1, Rbm5, Tas2r108, Tas2r125, Rbm12b1, Phf6, Tas2r113, Oma1, Spg11, Fam149b, Capn3, Mitd1, Tmem212, Slf1, Pogz, Hmgn1, Tmem161b, Rufy2, Nek1, Ncbp3, Ccdc125, Cenpc1, Plagl1,
Uaca, Slc35a5, Ctps2, Tgds, Efhc1, Ankfy1, Add3, Senp7, Pgap2, Prox2, Mcm9, Rwdd3, Ccdc191, Zfp626, Rsrc2, Baz2b, Recql5, Saxo6, Alg10, Ofd1, Gabpa, Ift172, Dmxl2, Stxbp3, Zfp280d,
Atp6ap1l, Zc2hc1a, Med23, Klhl3, Cdc16, Ca5a, Ttc21a, Tas2r109, Nsun6, Fam90a1a, Aasdh, Rbm39, Rbm12b2, Uba5, Ift80, Cept1, Fktn, C330018D20Rik, Casd1, Zfp961, Setdb2, Cnep1r1, Slc38a9, Cyb5rl, Rnf170,
Ddx17, Nhlrc3, Ints2, Agbl2, Exoc1, Trappc6b, Wdr27, Nudt6, Cep57l1, Rbm26, Tas2r123, Ankar, Slc35f5, Spdye4b, Slc25a14, Elp1, Ric3, Zfp595, Zfp236, Orc4, Epm2aip1, Ppip5k2, Slc24a1, L3mbtl1, Ermardl2,
Etnk1, Fancm, Golga1, Zfp14, 4930550C14Rik, C1qtnf6, Ermard, Pan2, Snhg4, Tas2r110, Pus7l, Clk4, Rasa1, Sirt5, Shisa9, Efcab7, Tmem144, Tet2, Zfp397, Cep290, Fpgt, Stx16, Tas2r140, Rnpc3, Intu,
Ccdc15, Vps50, Gpcpd1, Tra2a, Rgs17, Unk, Slc25a40, Tia1, Cep83, Cep78, Mtrf1, Bbs4, Pus10, Tet1, Ice2, Cep162, Wdr17, Trim66, Rpap2, Kin, Lmln, Zmat1, Elmod2, Slf2, Rbm4b,
Zranb2, Cbr4, Dcaf8, Rpgrip1l, Gopc, Bcs1l, Gdap2, Dcaf17, Fam90a1b, Scai, Apaf1, Lhx4, Fsip2, C2cd5, Dmap1, Cfap54, Aars2, Zfp60, Trim52, Usp40, Acad10, Tas2r115, Polk, Mtx3, Ccdc82,
Mon2, Fra10ac1, Mtr, Ptcd2, Catsper2, Kmt5b, Tas2r103, Bclaf3, Zfp61, Ints6l, Tmem182, Ap4b1, Slc35a1, Hc, N4bp2, Thoc1, Upf3a, Mphosph9, Acad12, Fam111a, Rasa2, Dzip3, Tas2r136, Poli, Btbd8,
Acvr2a, Mtbp, Glcci1, Haus3, Mthfsd

Transcription factor: Zfp518a (zinc finger protein 518A)
